Curated Gene Ontology annotations of one organism (part 3 of 13)
Evidence codes: EXP inferred from experiment; IDA direct assay; IEP expression pattern; IMP mutant phenotype; ISS sequence or structural similarity; NAS non-traceable author statement; ND no data; TAS traceable author statement

gastrulation with mouth forming second (biological process, GO:0001702)
- Q5ISK2: involved in, ISS

generation of precursor metabolites and energy (biological process, GO:0006091)
- OGDH: involved in, ISS

ghrelin secretion (biological process, GO:0036321)
- FFAR4: involved in, ISS

glial cell development (biological process, GO:0021782)
- PICK1: involved in, ISS

glial cell migration (biological process, GO:0008347)
- Q4R461: involved in, ISS

gluconeogenesis (biological process, GO:0006094)
- CRY1: involved in, ISS

glucose 6-phosphate metabolic process (biological process, GO:0051156)
- GPI (Glucose-6-phosphate isomerase): involved in, ISS

glucose homeostasis (biological process, GO:0042593)
- CRY1: involved in, ISS
- IL6: involved in, ISS
- CMKLR2 (Chemerin-like receptor 2): involved in, ISS
- BGLAP: involved in, ISS
- FFAR1 (Free fatty acid receptor 1): involved in, ISS

glucose metabolic process (biological process, GO:0006006)
- GDPGP1 (GDP-D-glucose phosphorylase 1): involved in, ISS
- APOD (Apolipoprotein D): involved in, ISS

glucosylceramide biosynthetic process (biological process, GO:0006679)
- FA2H: involved in, ISS

glutamate metabolic process (biological process, GO:0006536)
- GOT2: involved in, ISS
- GOT1: involved in, ISS

glutamate secretion (biological process, GO:0014047)
- BEST1: involved in, ISS

glutathione derivative biosynthetic process (biological process, GO:1901687)
- GSTM1 (Glutathione S-transferase Mu 1): involved in, ISS

glutathione metabolic process (biological process, GO:0006749)
- SOD1: involved in, ISS
- GSTM2 (Glutathione S-transferase Mu 2): involved in, ISS

glutathione transport (biological process, GO:0034635)
- NHERF1: involved in, ISS

glyceraldehyde-3-phosphate biosynthetic process (biological process, GO:0046166)
- TPI1 (Triosephosphate isomerase): involved in, ISS

glycerol biosynthetic process (biological process, GO:0006114)
- GOT1: involved in, ISS

glycerol transmembrane transport (biological process, GO:0015793)
- AQP7 (Aquaporin-7): involved in, ISS

glycerophospholipid biosynthetic process (biological process, GO:0046474)
- CLN3: involved in, ISS

glycine transport (biological process, GO:0015816)
- SLC32A1: involved in, ISS

glycoRNA biosynthetic process (biological process, GO:0141217)
- DTWD2 (tRNA-uridine aminocarboxypropyltransferase 2): involved in, ISS

glycogen catabolic process (biological process, GO:0005980)
- PYGM (Glycogen phosphorylase, muscle form): involved in, ISS

glycolipid transport (biological process, GO:0046836)
- CLN3: involved in, ISS

glycoprotein biosynthetic process (biological process, GO:0009101)
- GALNTL5 (Inactive polypeptide N-acetylgalactosaminyltransferase-like protein 5): NOT involved in, ISS

glycoprotein catabolic process (biological process, GO:0006516)
- NGLY1 (Peptide-N(4)-(N-acetyl-beta-glucosaminyl)asparagine amidase): involved in, ISS

glycosaminoglycan biosynthetic process (biological process, GO:0006024)
- Q4R5X4 (Beta-1,4-galactosyltransferase 7): involved in, ISS

glyoxylate metabolic process (biological process, GO:0046487)
- MGAT4A: involved in, ISS

guanine salvage (biological process, GO:0006178)
- HPRT1: involved in, ISS

hair cell differentiation (biological process, GO:0035315)
- ERCC3: involved in, ISS

hair follicle development (biological process, GO:0001942)
- Q4R461: involved in, ISS

head development (biological process, GO:0060322)
- Q5ISK2: involved in, ISS

heart contraction (biological process, GO:0060047)
- SOD1: involved in, ISS

heart development (biological process, GO:0007507)
- Q4R461: involved in, ISS
- G7PGY1: involved in, ISS
- NTRK3 (NT-3 growth factor receptor): involved in, ISS
- ZDHHC16: involved in, ISS

heart induction (biological process, GO:0003129)
- G7PGY1: involved in, ISS

heart morphogenesis (biological process, GO:0003007)
- Q4R461: involved in, ISS

hematopoietic stem cell differentiation (biological process, GO:0060218)
- LMBR1L: involved in, ISS
- UFL1: involved in, ISS

hematopoietic stem cell homeostasis (biological process, GO:0061484)
- SEPTIN4: involved in, ISS

hematopoietic stem cell proliferation (biological process, GO:0071425)
- YTHDF2: involved in, ISS

heme biosynthetic process (biological process, GO:0006783)
- PPOX (Protoporphyrinogen oxidase): involved in, ISS
- ALAD (Delta-aminolevulinic acid dehydratase): involved in, ISS

hepatocyte proliferation (biological process, GO:0072574)
- IL6: involved in, ISS

hepoxilin biosynthetic process (biological process, GO:0051122)
- GSTM1: involved in, ISS
- GSTM2: involved in, ISS

heterochromatin formation (biological process, GO:0031507)
- SUV39H2: involved in, ISS
- G2E3 (G2/M phase-specific E3 ubiquitin-protein ligase): involved in, ISS

hexadecanal metabolic process (biological process, GO:0046458)
- ALDH3A2 (Aldehyde dehydrogenase family 3 member A2): involved in, ISS

high-density lipoprotein particle assembly (biological process, GO:0034380)
- APOE: involved in, ISS

high-density lipoprotein particle remodeling (biological process, GO:0034375)
- CETP: involved in, IDA PMID:24293641

homocysteine metabolic process (biological process, GO:0050667)
- CBS: involved in, ISS
- G7PZZ9: involved in, ISS

homologous chromosome pairing at meiosis (biological process, GO:0007129)
- MEIOB: involved in, ISS

hormone biosynthetic process (biological process, GO:0042446)
- CYP17A1 (Steroid 17-alpha-hydroxylase/17,20 lyase): involved in, ISS

humoral immune response (biological process, GO:0006959)
- Mafa-DRB: involved in, ISS
- mafa-DRB: involved in, ISS

hyaloid vascular plexus regression (biological process, GO:1990384)
- SLC6A3 (Sodium-dependent dopamine transporter): involved in, ISS

hyaluronan catabolic process (biological process, GO:0030214)
- G7NXS8: involved in, ISS

hyaluronan metabolic process (biological process, GO:0030212)
- G7NXS8: involved in, ISS

hydrogen peroxide biosynthetic process (biological process, GO:0050665)
- SOD1: involved in, ISS

hydrogen sulfide biosynthetic process (biological process, GO:0070814)
- CBS: involved in, ISS
- CTH: involved in, ISS

hypoxanthine metabolic process (biological process, GO:0046100)
- HPRT1: involved in, ISS

hypoxanthine salvage (biological process, GO:0043103)
- HPRT1: involved in, ISS

icosanoid metabolic process (biological process, GO:0006690)
- TBXAS1 (Thromboxane-A synthase): involved in, ISS

immune response (biological process, GO:0006955)
- Mafa-DRB: involved in, ISS
- mafa-DRB: involved in, ISS

immune response-activating cell surface receptor signaling pathway (biological process, GO:0002429)
- NCR3 (Natural cytotoxicity triggering receptor 3): involved in, ISS

inflammatory response (biological process, GO:0006954)
- G7NXS8: involved in, ISS
- G7P4P6: involved in, ISS

inflammatory response to antigenic stimulus (biological process, GO:0002437)
- A0A2K5U0U5: involved in, ISS

inhibitory synapse assembly (biological process, GO:1904862)
- GABRA1 (Gamma-aminobutyric acid receptor subunit alpha-1): involved in, ISS

innate immune response (biological process, GO:0045087)
- DEFB118: involved in, ISS
- PLD3 (5'-3' exonuclease PLD3): involved in, ISS

inner dynein arm assembly (biological process, GO:0036159)
- CFAP100: involved in, ISS

inorganic anion transport (biological process, GO:0015698)
- SLC25A30 (Kidney mitochondrial carrier protein 1): involved in, ISS

insulin processing (biological process, GO:0030070)
- YIPF5 (Protein YIPF5): involved in, ISS

insulin receptor internalization (biological process, GO:0038016)
- LMBRD1: involved in, ISS

insulin receptor signaling pathway (biological process, GO:0008286)
- BCAR3: involved in, ISS

integrated stress response signaling (biological process, GO:0140467)
- EIF2AK1: involved in, ISS

interleukin-10-mediated signaling pathway (biological process, GO:0140105)
- IL10 (Interleukin-10): involved in, ISS

interleukin-15-mediated signaling pathway (biological process, GO:0035723)
- IL2RB (Interleukin-2 receptor subunit beta): involved in, ISS

interleukin-2-mediated signaling pathway (biological process, GO:0038110)
- IL2RB: involved in, ISS

interleukin-3-mediated signaling pathway (biological process, GO:0038156)
- FCER1G: involved in, ISS

interleukin-6-mediated signaling pathway (biological process, GO:0070102)
- IL6: involved in, ISS

intermediate filament cytoskeleton organization (biological process, GO:0045104)
- TOR1A: involved in, ISS

intermediate filament organization (biological process, GO:0045109)
- VIM: involved in, ISS

intermediate-density lipoprotein particle clearance (biological process, GO:0071831)
- APOE: involved in, ISS

intracellular ammonium homeostasis (biological process, GO:0097275)
- GLUL (Glutamine synthetase): involved in, ISS

intracellular calcium ion homeostasis (biological process, GO:0006874)
- RGN (Regucalcin): involved in, ISS

intracellular cholesterol transport (biological process, GO:0032367)
- NPC2: involved in, ISS

intracellular copper ion homeostasis (biological process, GO:0006878)
- APP: involved in, ISS

intracellular iron ion homeostasis (biological process, GO:0006879)
- SOD1: involved in, ISS

intracellular monoatomic ion homeostasis (biological process, GO:0006873)
- Rh50: involved in, ISS

intracellular pH elevation (biological process, GO:0051454)
- CFTR: involved in, ISS

intracellular protein localization (biological process, GO:0008104)
- ERCC3: involved in, ISS
- CACNG3 (Voltage-dependent calcium channel gamma-3 subunit): involved in, ISS

intracellular protein transport (biological process, GO:0006886)
- SYNDIG1 (Synapse differentiation-inducing gene protein 1): involved in, ISS
- SLU7: involved in, ISS

intracellular receptor signaling pathway (biological process, GO:0030522)
- AR: involved in, ISS

intracellular signal transduction (biological process, GO:0035556)
- NEK11 (Serine/threonine-protein kinase Nek11): involved in, ISS

intracellular transport (biological process, GO:0046907)
- SPIRE1: involved in, ISS

intracellular water homeostasis (biological process, GO:0009992)
- CLN3: involved in, ISS

intracellular zinc ion homeostasis (biological process, GO:0006882)
- SLC39A9: involved in, ISS
- MT3: involved in, ISS
- SLC30A1: involved in, ISS

intraciliary transport (biological process, GO:0042073)
- DAW1 (Dynein assembly factor with WD repeat domains 1): acts upstream of or within positive effect, ISS
- IFT56: involved in, ISS

intrinsic apoptotic signaling pathway by p53 class mediator (biological process, GO:0072332)
- DDX5: involved in, ISS

intrinsic apoptotic signaling pathway in response to oxidative stress (biological process, GO:0008631)
- GSKIP (GSK3-beta interaction protein): involved in, ISS

ionotropic glutamate receptor signaling pathway (biological process, GO:0035235)
- GRIA2 (Glutamate receptor 2): involved in, ISS
- APP: involved in, ISS

iron ion transmembrane transport (biological process, GO:0034755)
- MCOLN1: involved in, ISS

iron ion transport (biological process, GO:0006826)
- SLC41A2: involved in, ISS

isocitrate metabolic process (biological process, GO:0006102)
- IDH2: involved in, ISS
- IDH3G (Isocitrate dehydrogenase [NAD] subunit gamma, mitochondrial): involved in, ISS

keratinocyte differentiation (biological process, GO:0030216)
- ASAH1: involved in, ISS

keratinocyte proliferation (biological process, GO:0043616)
- CFAP100: involved in, ISS

ketone biosynthetic process (biological process, GO:0042181)
- SIRT6: involved in, ISS

ketone body biosynthetic process (biological process, GO:0046951)
- HMGCL (Hydroxymethylglutaryl-CoA lyase, mitochondrial): involved in, ISS

kidney development (biological process, GO:0001822)
- Q5ISK2: involved in, ISS
- G7NZK8: involved in, ISS

killing of cells of another organism (biological process, GO:0031640)
- DEFB118: involved in, ISS; involved in, ISS in interaction with taxon 83333

kinetochore assembly (biological process, GO:0051382)
- CENPT: involved in, ISS

lamellipodium morphogenesis (biological process, GO:0072673)
- SNX1 (Sorting nexin-1): involved in, ISS
- SNX2 (Sorting nexin-2): involved in, ISS

late endosome to lysosome transport (biological process, GO:1902774)
- ARL8B: involved in, ISS

lateral motor column neuron migration (biological process, GO:0097477)
- Q5ISK2: involved in, ISS

learning or memory (biological process, GO:0007611)
- BGLAP: involved in, ISS
- CLN3: involved in, ISS

lens fiber cell morphogenesis (biological process, GO:0070309)
- EPHA2: involved in, ISS

leukotriene B4 catabolic process (biological process, GO:0036101)
- CYP4F45: involved in, ISS

leukotriene transport (biological process, GO:0071716)
- ABCC1: involved in, ISS

lipid catabolic process (biological process, GO:0016042)
- PPT1 (Palmitoyl-protein thioesterase 1): involved in, ISS
- SIRT2: involved in, ISS

lipid metabolic process (biological process, GO:0006629)
- APOD: involved in, ISS

lipoprotein biosynthetic process (biological process, GO:0042158)
- APOE: involved in, ISS

liver regeneration (biological process, GO:0097421)
- IL6: involved in, ISS

locomotor rhythm (biological process, GO:0045475)
- ID2: involved in, ISS

locomotory behavior (biological process, GO:0007626)
- SOD1: involved in, ISS
- APP: involved in, ISS

long-chain fatty acid metabolic process (biological process, GO:0001676)
- CPT2: involved in, ISS
- CYP4F45: involved in, ISS

long-term synaptic depression (biological process, GO:0060292)
- PICK1: involved in, ISS
- ARF1: involved in, ISS

long-term synaptic potentiation (biological process, GO:0060291)
- GRIA3 (Glutamate receptor 3): involved in, ISS

lung vasculature development (biological process, GO:0060426)
- G7PGY1: involved in, ISS

lutein catabolic process (biological process, GO:0062172)
- BCO2: involved in, ISS

lycopene catabolic process (biological process, GO:1901176)
- BCO2: involved in, ISS

lymph node development (biological process, GO:0048535)
- G7P9Z4: involved in, ISS
- I7GHE1: involved in, ISS

lysosomal lumen acidification (biological process, GO:0007042)
- PPT1: involved in, ISS
- CLN3: involved in, ISS

lysosomal lumen pH elevation (biological process, GO:0035752)
- CLN3: involved in, ISS

lysosomal protein catabolic process (biological process, GO:1905146)
- CLN3: involved in, ISS
- VPS13A (Intermembrane lipid transfer protein VPS13A): involved in, ISS

lysosome localization (biological process, GO:0032418)
- BLOC1S2: involved in, ISS
- PIP4P1: involved in, ISS
- ARL8B: involved in, ISS
- NDEL1 (Nuclear distribution protein nudE-like 1): involved in, ISS

lysosome organization (biological process, GO:0007040)
- CLVS2 (Clavesin-2): involved in, ISS
- AKTIP: involved in, ISS

mRNA catabolic process (biological process, GO:0006402)
- NUDT12: involved in, ISS
- YTHDF2: involved in, ISS

mRNA cis splicing, via spliceosome (biological process, GO:0045292)
- RBM22: involved in, ISS

mRNA destabilization (biological process, GO:0061157)
- YTHDF2: involved in, ISS

mRNA metabolic process (biological process, GO:0016071)
- Q4R440 (Nuclear cap-binding protein subunit 1): involved in, ISS

mRNA processing (biological process, GO:0006397)
- CBLL1 (E3 ubiquitin-protein ligase Hakai): involved in, ISS

mRNA splicing, via spliceosome (biological process, GO:0000398)
- PRPF38A (Pre-mRNA-splicing factor 38A): involved in, ISS
- SNRPA1 (U2 small nuclear ribonucleoprotein A'): involved in, ISS
- SNU13 (NHP2-like protein 1): involved in, ISS
- SNRPD1 (Small nuclear ribonucleoprotein Sm D1): involved in, ISS
- EIF4A3: involved in, ISS

mRNA stabilization (biological process, GO:0048255)
- Q7M2Y9 (Glucagon / GIP / secretin / VIP family domain-containing protein): involved in, ISS
- ZC3H14 (Zinc finger CCCH domain-containing protein 14): involved in, ISS
- TENT5C (Terminal nucleotidyltransferase 5C): involved in, ISS

macroautophagy (biological process, GO:0016236)
- RAB2A: involved in, ISS

macrophage chemotaxis (biological process, GO:0048246)
- TAFA4 (Chemokine-like protein TAFA-4): involved in, ISS

magnesium ion transport (biological process, GO:0015693)
- SLC41A2: involved in, ISS

maintenance of lens transparency (biological process, GO:0036438)
- ALDH1A1: involved in, ISS

maintenance of protein location in nucleus (biological process, GO:0051457)
- ARL2BP (ADP-ribosylation factor-like protein 2-binding protein): involved in, ISS

malate metabolic process (biological process, GO:0006108)
- FH: involved in, ISS

malate-aspartate shuttle (biological process, GO:0043490)
- SLC25A13: involved in, ISS

male meiosis I (biological process, GO:0007141)
- DDX4 (Probable ATP-dependent RNA helicase DDX4): involved in, ISS
- RPL10L (Large ribosomal subunit protein uL16-like): involved in, ISS
- BRDT: involved in, ISS
- SLC25A31 (ADP/ATP translocase 4): involved in, ISS

male meiotic nuclear division (biological process, GO:0007140)
- DDX4: involved in, ISS
- ZNF541 (Zinc finger protein 541): involved in, ISS
- MEIOB: involved in, ISS
- BRDT: involved in, ISS
- RBM46: involved in, ISS

mammary gland alveolus development (biological process, GO:0060749)
- ID2: involved in, ISS

mammary gland epithelial cell proliferation (biological process, GO:0033598)
- ID2: involved in, ISS
- EPHA2: involved in, ISS

manchette assembly (biological process, GO:1905198)
- AXDND1 (Axonemal dynein light chain domain-containing protein 1): involved in, ISS
- CCDC181 (Coiled-coil domain-containing protein 181): involved in, ISS

manganese ion transport (biological process, GO:0006828)
- SLC41A2: involved in, ISS

mannose to fructose-6-phosphate catabolic process (biological process, GO:0061611)
- MPI (Mannose-6-phosphate isomerase): involved in, ISS

mast cell activation (biological process, GO:0045576)
- MRGPRX2: involved in, ISS

mast cell degranulation (biological process, GO:0043303)
- MRGPRX2: involved in, ISS

maternal placenta development (biological process, GO:0001893)
- STOX2: involved in, ISS

mating (biological process, GO:0007618)
- IQUB: involved in, ISS

mating behavior (biological process, GO:0007617)
- APP: involved in, ISS

megakaryocyte differentiation (biological process, GO:0030219)
- Q4R993: involved in, ISS

meiotic DNA double-strand break formation (biological process, GO:0042138)
- HORMAD1: involved in, ISS

meiotic cell cycle (biological process, GO:0051321)
- HORMAD1: involved in, ISS

meiotic recombination checkpoint signaling (biological process, GO:0051598)
- HORMAD1: involved in, ISS

meiotic sister chromatid cohesion (biological process, GO:0051177)
- HORMAD1: involved in, ISS

melanin biosynthetic process (biological process, GO:0042438)
- ASIP (Agouti-signaling protein): involved in, ISS

melanosome assembly (biological process, GO:1903232)
- HPS1 (BLOC-3 complex member HPS1): involved in, ISS

melanosome organization (biological process, GO:0032438)
- APOE: involved in, ISS

melatonin biosynthetic process (biological process, GO:0030187)
- G7PSV9: involved in, ISS

membrane hyperpolarization (biological process, GO:0060081)
- CFTR: involved in, ISS

membrane protein ectodomain proteolysis (biological process, GO:0006509)
- RBMX: involved in, ISS
- PSEN1: involved in, ISS
- Q4R7R0 (Nicastrin): involved in, ISS

membrane raft organization (biological process, GO:0031579)
- PPT1: involved in, ISS

mesenchymal cell differentiation (biological process, GO:0048762)
- G7PGY1: involved in, ISS

mesenchyme migration (biological process, GO:0090131)
- G7PAP7 (Actin, cytoplasmic 1): involved in, ISS
- G7PMI2 (Actin, cytoplasmic 1): involved in, ISS

metaphase chromosome alignment (biological process, GO:0051310)
- KIF2B (Kinesin-like protein KIF2B): involved in, ISS
- KIF2C: involved in, ISS
- CENPQ (Centromere protein Q): involved in, ISS
- NDC80: involved in, ISS

methylglyoxal biosynthetic process (biological process, GO:0019242)
- TPI1: involved in, ISS

miRNA transcription (biological process, GO:0061614)
- DDX5: involved in, ISS

miRNA-mediated gene silencing by inhibition of translation (biological process, GO:0035278)
- RBM4: involved in, ISS

microtubule anchoring at centrosome (biological process, GO:0034454)
- KIF3A: involved in, ISS

microtubule bundle formation (biological process, GO:0001578)
- CDK5RAP2: involved in, ISS

microtubule cytoskeleton organization (biological process, GO:0000226)
- TUBA1B (Tubulin alpha-1B chain): involved in, ISS
- TUBB3: involved in, ISS
- CFAP100: involved in, ISS
- CDK5RAP2: involved in, ISS

microtubule depolymerization (biological process, GO:0007019)
- KIF2B: involved in, ISS

microtubule nucleation (biological process, GO:0007020)
- TUBGCP5 (Gamma-tubulin complex component 5): involved in, ISS PMID:11694571

microtubule organizing center organization (biological process, GO:0031023)
- CDK5RAP2: involved in, ISS

microtubule polymerization (biological process, GO:0046785)
- CFAP100: involved in, ISS

mitochondrial FAD transmembrane transport (biological process, GO:1990548)
- SLC25A32: involved in, ISS

mitochondrial RNA processing (biological process, GO:0000963)
- FASTKD5 (Non-canonical pre-mRNAs endonuclease FASTKD5, mitochondrial): involved in, ISS

mitochondrial calcium ion homeostasis (biological process, GO:0051560)
- MICU1: involved in, ISS

mitochondrial calcium ion transmembrane transport (biological process, GO:0006851)
- MICU1: involved in, ISS

mitochondrial electron transport, NADH to ubiquinone (biological process, GO:0006120)
- NDUFS1 (NADH-ubiquinone oxidoreductase 75 kDa subunit, mitochondrial): involved in, ISS
- NDUFS8 (NADH dehydrogenase [ubiquinone] iron-sulfur protein 8, mitochondrial): involved in, ISS
- MT-ND5 (NADH-ubiquinone oxidoreductase chain 5): involved in, ISS
- NDUFV1 (NADH dehydrogenase [ubiquinone] flavoprotein 1, mitochondrial): involved in, ISS

mitochondrial fission (biological process, GO:0000266)
- Q4R5H4 (Dynamin-1-like protein): involved in, ISS
- MUL1: involved in, ISS

mitochondrial large ribosomal subunit assembly (biological process, GO:1902775)
- DDX28 (Probable ATP-dependent RNA helicase DDX28): involved in, ISS

mitochondrial magnesium ion transmembrane transport (biological process, GO:0045016)
- MRS2 (Magnesium transporter MRS2 homolog, mitochondrial): involved in, ISS

mitochondrial membrane organization (biological process, GO:0007006)
- Q4R5A0 (Dynamin-type G domain-containing protein): involved in, ISS

mitochondrial polycistronic RNA processing (biological process, GO:0140040)
- FASTKD5: involved in, ISS

mitochondrial protein catabolic process (biological process, GO:0035694)
- SPATA18 (Mitochondria-eating protein): involved in, ISS

mitochondrial respiratory chain complex I assembly (biological process, GO:0032981)
- NDUFS1: involved in, ISS
- DMAC2 (Distal membrane-arm assembly complex protein 2): involved in, ISS
- NDUFS8: involved in, ISS
- FOXRED1 (FAD-dependent oxidoreductase domain-containing protein 1): involved in, ISS
- MT-ND5: involved in, ISS
- NDUFS5 (NADH dehydrogenase [ubiquinone] iron-sulfur protein 5): involved in, ISS
- ECSIT (Evolutionarily conserved signaling intermediate in Toll pathway, mitochondrial): involved in, ISS

mitochondrial tRNA 3'-end processing (biological process, GO:1990180)
- ELAC2 (Zinc phosphodiesterase ELAC protein 2): involved in, ISS

mitochondrial tRNA 5'-end processing (biological process, GO:0097745)
- PRORP (Mitochondrial ribonuclease P catalytic subunit): involved in, ISS

mitochondrial tRNA methylation (biological process, GO:0070901)
- TRMT5 (tRNA (guanine(37)-N(1))-methyltransferase): involved in, ISS

mitochondrial tRNA wobble uridine modification (biological process, GO:0070899)
- MTO1 (5-taurinomethyluridine-[tRNA] synthase subunit MTO1, mitochondrial): involved in, ISS

mitochondrion distribution (biological process, GO:0048311)
- ATCAY (Caytaxin): involved in, ISS
- MSTO1 (Protein misato homolog 1): involved in, ISS

mitochondrion localization (biological process, GO:0051646)
- MUL1: involved in, ISS

mitochondrion organization (biological process, GO:0007005)
- MSTO1: involved in, ISS

mitotic cell cycle (biological process, GO:0000278)
- CENPT: involved in, ISS

mitotic intra-S DNA damage checkpoint signaling (biological process, GO:0031573)
- NEK11: involved in, ISS

mitotic metaphase chromosome alignment (biological process, GO:0007080)
- KIF2C: involved in, ISS
- ANKRD53 (Ankyrin repeat domain-containing protein 53): involved in, ISS
- SPDL1: involved in, ISS
- SKA2: involved in, ISS

mitotic sister chromatid segregation (biological process, GO:0000070)
- RAN: involved in, ISS
- SKA2: involved in, ISS

mitotic spindle organization (biological process, GO:0007052)
- NDC80: involved in, ISS

monoacylglycerol catabolic process (biological process, GO:0052651)
- ABHD12: involved in, ISS
- ABHD16A (Phosphatidylserine lipase ABHD16A): involved in, ISS

monoatomic cation transmembrane transport (biological process, GO:0098655)
- MCOLN1: involved in, ISS

monoubiquitinated protein deubiquitination (biological process, GO:0035520)
- USP16: involved in, ISS

motile cilium assembly (biological process, GO:0044458)
- DNAAF3: involved in, ISS
- BBOF1: involved in, ISS

motor neuron axon guidance (biological process, GO:0008045)
- Q5ISK2: involved in, ISS

multi-ciliated epithelial cell differentiation (biological process, GO:1903251)
- DEUP1: involved in, ISS

multi-pass transmembrane protein insertion into ER membrane (biological process, GO:0160063)
- CCDC47: involved in, ISS

multicellular organismal-level water homeostasis (biological process, GO:0050891)
- CFTR: involved in, ISS

muscle cell cellular homeostasis (biological process, GO:0046716)
- SOD1: involved in, ISS

muscle structure development (biological process, GO:0061061)
- CAPN3: involved in, ISS

myelination in peripheral nervous system (biological process, GO:0022011)
- MYOC: involved in, ISS
- SIRT2: involved in, ISS

myeloid cell homeostasis (biological process, GO:0002262)
- SOD1: involved in, ISS

myoblast differentiation (biological process, GO:0045445)
- DDX5: involved in, ISS

myoblast migration involved in skeletal muscle regeneration (biological process, GO:0014839)
- MSTN (Growth/differentiation factor 8): involved in, ISS

myofibril assembly (biological process, GO:0030239)
- CAPN3: involved in, ISS

natural killer cell activation (biological process, GO:0030101)
- NCR3: involved in, ISS
- FCGR3A: involved in, ISS
- CD2 (T-cell surface antigen CD2): involved in, ISS

natural killer cell degranulation (biological process, GO:0043320)
- FCGR3A: involved in, ISS

natural killer cell mediated cytotoxicity (biological process, GO:0042267)
- FCGR3A: involved in, ISS
- CD2: involved in, ISS
- ARL8B: involved in, ISS

necroptotic process (biological process, GO:0070266)
- G7P9Z4: involved in, ISS

necroptotic signaling pathway (biological process, GO:0097527)
- TNF (Tumor necrosis factor): involved in, ISS

negative regulation of Arp2/3 complex-mediated actin nucleation (biological process, GO:0034316)
- PICK1: involved in, ISS
- DNAI3 (Dynein axonemal intermediate chain 3): involved in, ISS

negative regulation of B cell proliferation (biological process, GO:0030889)
- IL10: involved in, ISS

negative regulation of BMP signaling pathway (biological process, GO:0030514)
- Q5ISP8: involved in, ISS

negative regulation of DNA recombination at telomere (biological process, GO:0048239)
- TERF2IP (Telomeric repeat-binding factor 2-interacting protein 1): involved in, ISS

negative regulation of DNA replication (biological process, GO:0008156)
- TSPYL2 (Testis-specific Y-encoded-like protein 2): involved in, ISS

negative regulation of DNA strand resection involved in replication fork processing (biological process, GO:0110027)
- DYNLL1 (Dynein light chain 1, cytoplasmic): involved in, ISS

negative regulation of DNA-templated transcription (biological process, GO:0045892)
- NDUFA13 (NADH dehydrogenase [ubiquinone] 1 alpha subcomplex subunit 13): involved in, ISS
- ACTRT1 (Actin-related protein T1): involved in, ISS
- CRY1: involved in, ISS
- G7PGY1: involved in, ISS
- ZNF425 (Zinc finger protein 425): involved in, ISS
- Q95K51 (Zinc finger protein 438): involved in, ISS
- SUV39H2: involved in, ISS
- SOX14 (Transcription factor SOX-14): involved in, ISS
- ZNF541: involved in, ISS
- Q5ISK2: involved in, ISS
- Q4R3D3: involved in, ISS
- EZH2 (Histone-lysine N-methyltransferase EZH2): involved in, ISS
- CAPN3: involved in, ISS
- KAT6B (Histone acetyltransferase KAT6B): involved in, ISS
- HNRNPK (Heterogeneous nuclear ribonucleoprotein K): involved in, ISS
- TP53: involved in, ISS
- FOXP3: involved in, ISS
- CRYAB (Alpha-crystallin B chain): involved in, ISS
- ZNF827: involved in, ISS

negative regulation of ERBB signaling pathway (biological process, GO:1901185)
- LGMN: involved in, ISS

negative regulation of ERK1 and ERK2 cascade (biological process, GO:0070373)
- SPRY2 (Protein sprouty homolog 2): involved in, ISS

negative regulation of G protein-coupled receptor signaling pathway (biological process, GO:0045744)
- CRY1: involved in, ISS
- YWHAB (14-3-3 protein beta/alpha): involved in, ISS

negative regulation of G1/S transition of mitotic cell cycle (biological process, GO:2000134)
- Q4R993: involved in, ISS

negative regulation of IRE1-mediated unfolded protein response (biological process, GO:1903895)
- UFL1: involved in, ISS

negative regulation of JNK cascade (biological process, GO:0046329)
- A0A2K5VGW8 (Ubiquitin carboxyl-terminal hydrolase CYLD): involved in, ISS
- AIDA: involved in, ISS

negative regulation of L-glutamate import across plasma membrane (biological process, GO:0002037)
- ARL6IP5 (PRA1 family protein 3): involved in, ISS

negative regulation of L-glutamine biosynthetic process (biological process, GO:0062133)
- ATCAY: involved in, ISS

negative regulation of Lewy body formation (biological process, GO:0140123)
- IFNB1: involved in, ISS

negative regulation of NLRP3 inflammasome complex assembly (biological process, GO:1900226)
- ABHD8 (Protein ABHD8): involved in, ISS

negative regulation of Notch signaling pathway (biological process, GO:0045746)
- ARRB1 (Beta-arrestin-1): involved in, ISS
- YTHDF2: involved in, ISS

negative regulation of RIG-I signaling pathway (biological process, GO:0039536)
- RNF125 (E3 ubiquitin-protein ligase RNF125): involved in, ISS

Organism: Macaca fascicularis
